# myelin sheath

Organism: Mus musculus
Source: Gene Ontology annotations
Aspect: cellular component
Evidence codes: EXP inferred from experiment; HDA high-throughput direct assay; IBA biological aspect of ancestor; IDA direct assay; IEA electronic annotation; IMP mutant phenotype; ISO sequence orthology; ISS sequence or structural similarity

An electrically insulating fatty layer that surrounds the axons of many neurons. It is an outgrowth of glial cells: Schwann cells supply the myelin for peripheral neurons while oligodendrocytes supply it to those of the central nervous system.

Genes annotated directly (188):
- Tuba1b: located in, HDA (part of oligodendrocyte) PMID:17634366
- Calml3: is active in, IBA | located in, IEA
- Gsn: located in, ISO
- Napg: located in, HDA (part of oligodendrocyte) PMID:17634366
- Idh3a: located in, HDA (part of oligodendrocyte) PMID:17634366
- Septin2: located in, HDA (part of oligodendrocyte) PMID:17634366
- Fscn1: located in, HDA (part of oligodendrocyte) PMID:17634366
- Syn1: located in, HDA (part of oligodendrocyte) PMID:17634366
- Eno2: located in, HDA (part of oligodendrocyte) PMID:17634366
- Ldhb: located in, HDA (part of oligodendrocyte) PMID:17634366
- Cox5b: located in, HDA (part of oligodendrocyte) PMID:17634366
- Pdha1: located in, HDA (part of oligodendrocyte) PMID:17634366
- Cryab: located in, HDA (part of oligodendrocyte) PMID:17634366
- Ehd1: located in, HDA (part of oligodendrocyte) PMID:17634366
- Ckb: located in, HDA (part of oligodendrocyte) PMID:17634366
- Hbb-b1: located in, HDA (part of oligodendrocyte) PMID:17634366
- Phb1 (prohibitin 1): located in, HDA (part of oligodendrocyte) PMID:17634366
- Cntn2: located in, IDA PMID:12963709
- Gjc3: located in, IDA PMID:16481432
- Ezr: located in, HDA (part of oligodendrocyte) PMID:17634366
- Pgam1 (phosphoglycerate mutase 1): located in, HDA (part of oligodendrocyte) PMID:17634366
- Uqcrfs1 (ubiquinol-cytochrome c reductase, Rieske iron-sulfur polypeptide 1): located in, HDA (part of oligodendrocyte) PMID:17634366
- Ppia: located in, HDA (part of oligodendrocyte) PMID:17634366
- Gfap: located in, HDA (part of oligodendrocyte) PMID:17634366
- Tubb4a: located in, IDA (part of oligodendrocyte; part of medulla oblongata) PMID:16421295; IDA (part of oligodendrocyte; part of spinal cord) PMID:16421295; IDA (part of oligodendrocyte; part of cerebellum) PMID:16421295; HDA (part of oligodendrocyte) PMID:17634366
- Thy1: located in, HDA (part of oligodendrocyte) PMID:17634366
- Eef1a2: located in, HDA (part of oligodendrocyte) PMID:17634366
- Tppp: located in, HDA (part of oligodendrocyte) PMID:17634366
- Dnm1: located in, HDA (part of oligodendrocyte) PMID:17634366
- Atp1a2: located in, HDA (part of oligodendrocyte) PMID:17634366
- Atp6v1b2: located in, HDA (part of oligodendrocyte) PMID:17634366
- Nfasc: located in, HDA (part of oligodendrocyte) PMID:17634366
- Aspa (aspartoacylase): is active in, IDA PMID:17254025
- Pdcd6ip (programmed cell death 6 interacting protein): located in, HDA (part of oligodendrocyte) PMID:17634366
- Plec: is active in, IDA PMID:19625254
- Calm3: is active in, IBA | located in, IDA PMID:19855925; ISO; IEA
- Rps27a: located in, HDA (part of oligodendrocyte) PMID:17634366
- Nefm: located in, HDA (part of oligodendrocyte) PMID:17634366
- Uba52: located in, HDA (part of oligodendrocyte) PMID:17634366
- Gdi2: located in, HDA (part of oligodendrocyte) PMID:17634366
- Atp1a3: located in, HDA (part of oligodendrocyte) PMID:17634366; ISO
- Pebp1: located in, HDA (part of oligodendrocyte) PMID:17634366
- Msn: located in, HDA (part of oligodendrocyte) PMID:17634366
- Cct3: located in, HDA (part of oligodendrocyte) PMID:17634366
- Cnp: is active in, IMP PMID:28076777; ISO | located in, HDA (part of oligodendrocyte) PMID:17634366; IDA PMID:24101522; IDA PMID:2423644; IDA PMID:28251676; 2 more
- Erbb2: located in, IDA (part of Schwann cell; part of sciatic nerve) PMID:15044753; IEA
- Mog: located in, HDA (part of oligodendrocyte) PMID:17634366
- Septin8: located in, HDA (part of oligodendrocyte) PMID:17634366; ISO
- Atp5f1b: located in, HDA (part of oligodendrocyte) PMID:17634366
- Mdh2: located in, HDA (part of oligodendrocyte) PMID:17634366
- Uqcrc1: located in, HDA (part of oligodendrocyte) PMID:17634366
- Actr1a: located in, HDA (part of oligodendrocyte) PMID:17634366
- Slc25a3: located in, HDA (part of oligodendrocyte) PMID:17634366
- Myo1d: located in, HDA (part of oligodendrocyte) PMID:17634366; IDA (part of peripheral nervous system) PMID:22284616; ISO; IEA
- Ndufs3: located in, HDA (part of oligodendrocyte) PMID:17634366
- Aldoa: located in, HDA (part of oligodendrocyte) PMID:17634366
- Gnb4: located in, HDA (part of oligodendrocyte) PMID:17634366
- Sucla2: located in, HDA (part of oligodendrocyte) PMID:17634366
- Immt: located in, HDA (part of oligodendrocyte) PMID:17634366
- Slc25a12: located in, HDA (part of oligodendrocyte) PMID:17634366
- Ncam1: located in, HDA (part of oligodendrocyte) PMID:17634366
- Dlat (dihydrolipoamide S-acetyltransferase): located in, HDA (part of oligodendrocyte) PMID:17634366
- Vcp: located in, HDA (part of oligodendrocyte) PMID:17634366
- Mbp: located in, IDA PMID:16405874; IDA (part of oligodendrocyte; part of brainstem) PMID:16421295; IDA (part of spinal cord) PMID:1694232; HDA (part of oligodendrocyte) PMID:17634366; 6 more
- Hsp90aa1: is active in, IBA | located in, HDA (part of oligodendrocyte) PMID:17634366; ISO; IEA
- Myh14 (myosin, heavy polypeptide 14): located in, HDA (part of oligodendrocyte) PMID:17634366
- Ermn: is active in, IBA | located in, IDA (part of oligodendrocyte; part of medulla oblongata) PMID:16421295; IDA (part of oligodendrocyte; part of spinal cord) PMID:16421295; IDA (part of oligodendrocyte; part of cerebellum) PMID:16421295
- Calm2: is active in, IBA | located in, IDA PMID:19855925; ISO; IEA
- Prkci: located in, IEA
- Cnrip1: located in, HDA (part of oligodendrocyte) PMID:17634366
- Gapdh: located in, HDA (part of oligodendrocyte) PMID:17634366
- Cox6a1: located in, HDA (part of oligodendrocyte) PMID:17634366
- Arf6: located in, HDA (part of oligodendrocyte) PMID:17634366
- Mif: located in, HDA (part of oligodendrocyte) PMID:17634366
- Ubc: located in, HDA (part of oligodendrocyte) PMID:17634366
- Atp5f1a: located in, HDA (part of oligodendrocyte) PMID:17634366
- Clcn2: located in, IDA PMID:17567819; EXP PMID:22405205; IEA; ISO
- Hspa5 (heat shock protein family A (Hsp70) member 5): located in, HDA (part of oligodendrocyte) PMID:17634366
- Atp6v1a: located in, HDA (part of oligodendrocyte) PMID:17634366
- Pllp: located in, ISS; IEA; ISO
- Prdx1: located in, HDA (part of oligodendrocyte) PMID:17634366
- Sdha: located in, HDA (part of oligodendrocyte) PMID:17634366
- Tuba1a: located in, HDA (part of oligodendrocyte) PMID:17634366; ISO
- Cntn1: located in, HDA (part of oligodendrocyte) PMID:17634366
- Ndrg1: located in, HDA (part of oligodendrocyte) PMID:17634366
- Gnb1: located in, HDA (part of oligodendrocyte) PMID:17634366
- Pitpna: located in, HDA (part of oligodendrocyte) PMID:17634366
- Igsf8: located in, HDA (part of oligodendrocyte) PMID:17634366
- Ckmt1: located in, HDA (part of oligodendrocyte) PMID:17634366
- Atp5pb: located in, HDA (part of oligodendrocyte) PMID:17634366
- Pdia3: located in, HDA (part of oligodendrocyte) PMID:17634366
- Serinc5: located in, IDA PMID:16405874
- Septin4: located in, HDA (part of oligodendrocyte) PMID:17634366
- Prdx3: located in, HDA (part of oligodendrocyte) PMID:17634366
- Tcp1: located in, HDA (part of oligodendrocyte) PMID:17634366
- Ehd3: located in, HDA (part of oligodendrocyte) PMID:17634366
- Aco2: located in, HDA (part of oligodendrocyte) PMID:17634366
- Ubb: located in, HDA (part of oligodendrocyte) PMID:17634366
- Atp5f1c: located in, HDA (part of oligodendrocyte) PMID:17634366
- Gpm6b: is active in, IBA
- Atp1b1: located in, HDA (part of oligodendrocyte) PMID:17634366
- Hspa9 (heat shock protein family A (Hsp70) member 9): located in, HDA (part of oligodendrocyte) PMID:17634366
- Pmp2: located in, IEA
- Uchl1: located in, HDA (part of oligodendrocyte) PMID:17634366
- Rdx: located in, HDA (part of oligodendrocyte) PMID:17634366
- Got2: located in, HDA (part of oligodendrocyte) PMID:17634366
- Atp5po: located in, HDA (part of oligodendrocyte) PMID:17634366
- Napb: located in, HDA (part of oligodendrocyte) PMID:17634366
- Dld: located in, HDA (part of oligodendrocyte) PMID:17634366
- Vdac1: located in, HDA (part of oligodendrocyte) PMID:17634366
- Cldn11: located in, HDA (part of oligodendrocyte) PMID:17634366
- Gjc2: located in, IDA (part of corpus callosum) PMID:20578039
- Phgdh: located in, HDA (part of oligodendrocyte) PMID:17634366
- Sirt2: located in, IDA PMID:16933150; HDA (part of oligodendrocyte) PMID:17634366; IEA; ISO
- Tspan2 (tetraspanin 2): located in, IDA PMID:24038504
- Actb: located in, HDA (part of oligodendrocyte) PMID:17634366
- Ina: located in, HDA (part of oligodendrocyte) PMID:17634366
- Gpi1: located in, HDA (part of oligodendrocyte) PMID:17634366
- Sod1: located in, HDA (part of oligodendrocyte) PMID:17634366
- Ndufs1 (NADH:ubiquinone oxidoreductase core subunit S1): located in, HDA (part of oligodendrocyte) PMID:17634366
- Pkm: located in, HDA (part of oligodendrocyte) PMID:17634366
- Alb: located in, HDA (part of oligodendrocyte) PMID:17634366
- Prkcz: located in, IEA
- Eno1: located in, HDA (part of oligodendrocyte) PMID:17634366
- Snap25: located in, HDA (part of oligodendrocyte) PMID:17634366
- Stip1: located in, HDA (part of oligodendrocyte) PMID:17634366
- Cltc: located in, HDA (part of oligodendrocyte) PMID:17634366
- Slc25a5: located in, HDA (part of oligodendrocyte) PMID:17634366
- Hba-a1: located in, HDA (part of oligodendrocyte) PMID:17634366
- Cct5 (chaperonin containing TCP1 subunit 5): located in, HDA (part of oligodendrocyte) PMID:17634366
- Ndufv2: located in, HDA (part of oligodendrocyte) PMID:17634366
- Rap1a: located in, HDA (part of oligodendrocyte) PMID:17634366
- Gnb5 (guanine nucleotide binding protein (G protein), beta 5): located in, HDA (part of oligodendrocyte) PMID:17634366
- Ca13: located in, IDA PMID:14600151
- Uqcrc2 (ubiquinol cytochrome c reductase core protein 2): located in, HDA (part of oligodendrocyte) PMID:17634366
- Calm1: is active in, IBA | located in, IDA PMID:19855925; ISO; IEA
- Mag: located in, IDA (part of brain) PMID:11283023; HDA (part of oligodendrocyte) PMID:17634366; IDA PMID:24101522; IEA; 1 more
- Tufm: located in, HDA (part of oligodendrocyte) PMID:17634366
- Gdi1: located in, HDA (part of oligodendrocyte) PMID:17634366; ISO; IEA
- Ndufa10: located in, HDA (part of oligodendrocyte) PMID:17634366
- Canx: located in, HDA (part of oligodendrocyte) PMID:17634366
- Cox5a: located in, HDA (part of oligodendrocyte) PMID:17634366
- Mobp: located in, HDA (part of oligodendrocyte) PMID:17634366
- Dlst: located in, HDA (part of oligodendrocyte) PMID:17634366
- Vdac2: located in, HDA (part of oligodendrocyte) PMID:17634366
- Napa: located in, HDA (part of oligodendrocyte) PMID:17634366
- Sod2: located in, HDA (part of oligodendrocyte) PMID:17634366
- Nefh: located in, HDA (part of oligodendrocyte) PMID:17634366
- Hspa8: located in, HDA (part of oligodendrocyte) PMID:17634366
- Dpysl2: located in, HDA (part of oligodendrocyte) PMID:17634366; ISO
- Gstm1: located in, HDA (part of oligodendrocyte) PMID:17634366
- Plp1: is active in, IBA | located in, IDA (part of spinal cord) PMID:1694232; HDA (part of oligodendrocyte) PMID:17634366; IDA (part of oligodendrocyte) PMID:20578039; IEA; 1 more
- Gnb2: located in, HDA (part of oligodendrocyte) PMID:17634366
- Stxbp1: located in, HDA (part of oligodendrocyte) PMID:17634366
- Ca2: located in, IDA PMID:14600151; HDA (part of oligodendrocyte) PMID:17634366
- Atp1a1: located in, HDA (part of oligodendrocyte) PMID:17634366
- Nefl: located in, HDA (part of oligodendrocyte) PMID:17634366
- Atp5pd: located in, HDA (part of oligodendrocyte) PMID:17634366
- Cct2: located in, HDA (part of oligodendrocyte) PMID:17634366
- Tubb4b: located in, HDA (part of oligodendrocyte) PMID:17634366
- Prdx2: located in, HDA (part of oligodendrocyte) PMID:17634366
- Hspd1: located in, HDA (part of oligodendrocyte) PMID:17634366
- Cntnap1: located in, HDA (part of oligodendrocyte) PMID:17634366
- Pacsin1: located in, HDA (part of oligodendrocyte) PMID:17634366
- Rala: located in, HDA (part of oligodendrocyte) PMID:17634366
- Actg1: located in, HDA (part of oligodendrocyte) PMID:17634366
- Prxl2b: located in, IDA (part of oligodendrocyte) PMID:20950588; ISO; IEA
- Cycs: located in, HDA (part of oligodendrocyte) PMID:17634366
- Gnao1: located in, HDA (part of oligodendrocyte) PMID:17634366; ISO
- Tagln3: located in, HDA (part of oligodendrocyte) PMID:17634366
- Ass1: located in, HDA (part of oligodendrocyte) PMID:17634366
- Sptan1: located in, HDA (part of oligodendrocyte) PMID:17634366
- Eef1a1: located in, HDA (part of oligodendrocyte) PMID:17634366
- Nsf: located in, HDA (part of oligodendrocyte) PMID:17634366
- Cdc42: located in, HDA (part of oligodendrocyte) PMID:17634366
- Mdh1: located in, HDA (part of oligodendrocyte) PMID:17634366
- Wdr1: located in, HDA (part of oligodendrocyte) PMID:17634366
- Ywhag: located in, HDA (part of oligodendrocyte) PMID:17634366
- Hspa2: located in, HDA (part of oligodendrocyte) PMID:17634366
- Bcl2: located in, IDA (part of astrocyte; part of brain) PMID:7953633; IDA (part of neuron; part of brain) PMID:7953633
- Slc25a4: located in, HDA (part of oligodendrocyte) PMID:17634366
- Plcb1: located in, HDA (part of oligodendrocyte) PMID:17634366
- Syn2: located in, HDA (part of oligodendrocyte) PMID:17634366
- Tkt: located in, HDA (part of oligodendrocyte) PMID:17634366
- Glul: located in, HDA (part of oligodendrocyte) PMID:17634366; ISO
- Nme2 (NME/NM23 nucleoside diphosphate kinase 2): located in, HDA (part of oligodendrocyte) PMID:17634366
- Septin7: located in, HDA (part of oligodendrocyte) PMID:17634366
- Nme1: located in, HDA (part of oligodendrocyte) PMID:17634366

Further genes annotated to more specific terms (23):
Akr1b1, Anxa2, Cd59a, Cd59b, Cdh1, Cldn19, Cldn5, Dlg1, Exoc4, Itgb1, Jam3, Llgl1, Mal, Marveld2, Mpdz, Myoc, Ncmap, Pals1, Pard3, Pmp22, Pten, Scrib, Stx4a

Identifier: GO:0043209
Parent terms: is a cellular anatomical structure
Child terms with annotated genes: myelin sheath abaxonal region (9); myelin sheath adaxonal region (6); compact myelin (22); lateral loop (7)
